Organism: Homo sapiens
Source: Alliance of Genome Resources disease annotations
Evidence codes: IAGP association of genotype and phenotype; IEA electronic annotation; IEP expression pattern

Associated genes (28):
- ALOX12 (arachidonate 12-lipoxygenase, 12S type): marker, IEP PMID:14767568
- APAF1 (apoptotic peptidase activating factor 1): marker via orthology, IEA based on Apaf1 (Rno)
- BAX (BCL2 associated X, apoptosis regulator): marker via orthology, IEA based on Bax (Rno)
- BCL2 (BCL2 apoptosis regulator): marker via orthology, IEA based on Bcl2 (Rno)
- CASP3 (caspase 3): marker via orthology, IEA based on Casp3 (Rno)
- CASP9 (caspase 9): marker via orthology, IEA based on Casp9 (Rno)
- CCNA1 (cyclin A1): marker, IEP PMID:15800920
- CCND2 (cyclin D2): marker, IEP PMID:15800920
- CYP2E1 (cytochrome P450 family 2 subfamily E member 1): marker via orthology, IEA based on Cyp2e1 (Rno)
- FAS (Fas cell surface death receptor): marker, IEP PMID:9112408
- FTO (FTO alpha-ketoglutarate dependent dioxygenase): marker via orthology, IEA based on Fto (Rno)
- G6PD (glucose-6-phosphate dehydrogenase): marker via orthology, IEA based on G6pd (Rno)
- GSR (glutathione-disulfide reductase): marker via orthology, IEA based on Gsr (Rno)
- GSTM1 (glutathione S-transferase mu 1): implicated, IAGP PMID:18162130
- HIF1A (hypoxia inducible factor 1 subunit alpha): marker via orthology, IEA based on Hif1a (Rno)
- HMOX1 (heme oxygenase 1): implicated via orthology, IEA based on Hmox1 (Rno)
- IREB2 (iron responsive element binding protein 2): marker via orthology, IEA based on Ireb2 (Rno)
- KLK10 (kallikrein related peptidase 10): marker, IEP PMID:11920956
- MAPK1 (mitogen-activated protein kinase 1): implicated via orthology, IEA based on Mapk1 (Rno)
- MAPK3 (mitogen-activated protein kinase 3): implicated via orthology, IEA based on Mapk3 (Rno)
- MGMT (O-6-methylguanine-DNA methyltransferase): implicated, IAGP PMID:12483540
- NOS3 (nitric oxide synthase 3): marker via orthology, IEA based on Nos3 (Rno)
- PCNA (proliferating cell nuclear antigen): marker, IEP PMID:7474604
- PLAAT3 (phospholipase A and acyltransferase 3): marker, IEP PMID:11526504
- RNF4 (ring finger protein 4): marker, IEP PMID:14644130
- SALL4 (spalt like transcription factor 4): marker, IEP PMID:19390421
- UCHL5 (ubiquitin C-terminal hydrolase L5): marker via orthology, IEA based on Uchl5 (Rno)
- XDH (xanthine dehydrogenase): implicated via orthology, IEA based on Xdh (Rno)

Associated genes: implicated, IAGP (4):
KIT, BCL10, STK11, FGFR3

Further genes annotated to more specific terms (67):
- ADAMTS16 (ADAM metallopeptidase with thrombospondin type 1 motif 16)
- ALPG (alkaline phosphatase, germ cell)
- ALPI (alkaline phosphatase, intestinal)
- ALPL (alkaline phosphatase, biomineralization associated)
- ALPP (alkaline phosphatase, placental)
- ALX4 (ALX homeobox 4)
- ANXA5 (annexin A5)
- AR (androgen receptor)
- BOK (BCL2 family apoptosis regulator BOK)
- BRCA2 (BRCA2 DNA repair associated)
- C3 (complement C3)
- CASP2 (caspase 2)
- CCL2 (C-C motif chemokine ligand 2)
- CCL5 (C-C motif chemokine ligand 5)
- CCR5 (C-C motif chemokine receptor 5)
- CD163 (CD163 molecule)
- CD86 (CD86 molecule)
- CFB (complement factor B)
- CHIT1 (chitinase 1)
- COLEC11 (collectin subfamily member 11)
- CXCL8 (C-X-C motif chemokine ligand 8)
- DNAAF1 (dynein axonemal assembly factor 1)
- ESR1 (estrogen receptor 1)
- FLG (filaggrin)
- GATA4 (GATA binding protein 4)
- GFER (growth factor, augmenter of liver regeneration)
- GGT1 (gamma-glutamyltransferase 1)
- GPX3 (glutathione peroxidase 3)
- GSTP1 (glutathione S-transferase pi 1)
- HLA-DQA1 (major histocompatibility complex, class II, DQ alpha 1)
- HLA-DRB1 (major histocompatibility complex, class II, DR beta 1)
- HNRNPH1 (heterogeneous nuclear ribonucleoprotein H1)
- HOXD13 (homeobox D13)
- HSF1 (heat shock transcription factor 1)
- HSPD1 (heat shock protein family D (Hsp60) member 1)
- HTRA2 (HtrA serine peptidase 2)
- IGF1R (insulin like growth factor 1 receptor)
- IGSF1 (immunoglobulin superfamily member 1)
- IL17A (interleukin 17A)
- IL17F (interleukin 17F)
- IL27 (interleukin 27)
- IL6R (interleukin 6 receptor)
- INHA (inhibin subunit alpha)
- INSL3 (insulin like 3)
- KDM5A (lysine demethylase 5A)
- LTA (lymphotoxin alpha)
- MBL2 (mannose binding lectin 2)
- MSX1 (msh homeobox 1)
- MYD88 (MYD88 innate immune signal transduction adaptor)
- NGF (nerve growth factor)
- NOD2 (nucleotide binding oligomerization domain containing 2)
- PECAM1 (platelet and endothelial cell adhesion molecule 1)
- PINK1 (PTEN induced kinase 1)
- RXFP2 (relaxin family peptide receptor 2)
- SERPINA1 (serpin family A member 1)
- SLC11A1 (solute carrier family 11 member 1)
- SLCO1B3 (solute carrier organic anion transporter family member 1B3)
- STS (steroid sulfatase)
- SYNE2 (spectrin repeat containing nuclear envelope protein 2)
- TAP2 (transporter 2, ATP binding cassette subfamily B member)
- TBX21 (T-box transcription factor 21)
- TLR1 (toll like receptor 1)
- TLR2 (toll like receptor 2)
- TNF (tumor necrosis factor)
- TP53 (tumor protein p53)
- TP63 (tumor protein p63)
- TP73 (tumor protein p73)

Disease: testicular disease
Pathological processes of the TESTIS.
Identifier: DOID:2519
Synonyms: disorder of testis; testicular diseases; testicular disorder; testis disorder
Parent terms: is a gonadal disease; is a male reproductive system disease
Child terms with annotated genes: IGSF1 deficiency syndrome (1); leprosy (20); cryptorchidism (25); atrophy of testis (1); spermatic cord torsion (2); orchitis (11); Testicular Neoplasms (10)
